# primary ovarian insufficiency 7

Organism: Rattus norvegicus
Source: Alliance of Genome Resources disease annotations
Evidence codes: IEA electronic annotation

A primary ovarian insufficiency that has material basis in heterozygous mutation in the NR5A1 gene on chromosome 9q33.

Associated genes (1):
- Nr5a1 (nuclear receptor subfamily 5, group A, member 1): implicated via orthology, IEA based on NR5A1 (Hsa)

Identifier: DOID:0080864
Synonyms: POF7; premature ovarian failure 7
Parent terms: is a autosomal dominant disease; is a primary ovarian insufficiency
